Term: Paget disease of bone
Species: Homo sapiens
Database: DISEASES (Jensen lab), knowledge channel; confidence from 1 to 5
Description: A bone formation disease that has material basis in hyperactive osteoclast which results in abnormal osteoblast bone formation located in skull, located in pelvis, located in vertebral column, located in set of limbs.
Identifier: DOID:5408
Synonyms: osseous Paget's disease; osteitis deformans; Paget's bone disease; Paget's disease of bone; Paget disease, bone; Paget disease of bone, familial
Parent terms: is a hyperostosis
Child terms with annotated genes: inclusion body myopathy with Paget disease of bone and frontotemporal dementia (3); Paget disease of bone 5 (1)

Genes annotated directly: confidence 5, MedlinePlus (5):
TNFRSF11A, TNFRSF11B, ZNF687, SQSTM1, PFN1

Further genes annotated to more specific terms (3):
- HNRNPA1 (heterogeneous nuclear ribonucleoprotein A1)
- HNRNPA2B1 (heterogeneous nuclear ribonucleoprotein A2/B1)
- VCP (valosin containing protein)
